ZNF469 (zinc finger protein 469)
Homo sapiens, ChEA3 tissue library, prostate

Content: genes co-expressed with the factor in samples of this tissue

Co-expressed genes (300):
NCOR2, NCKAP5L, LRP1, ZFYVE26, SLC12A4, MYO9B, KMT2D, RTEL1-TNFRSF6B, COL4A2, LENG8, RIN3, ZNF423, HIC1, MYO15B, PKD1, PLEKHM1P1, DMWD, TNRC18, SIPA1L3, TEP1, PHLDB1, JPH2, SPEG, TNS1, ARHGEF40,
DOCK6, SETD1B, PGS1, HDAC7, FLNA, ZNF496, OBSCN, CREBBP, IGSF9B, DENND2A, GLI3, SLC8B1, ARHGEF17, AKNA, WDFY4, AP5Z1, PLEKHM1, AHNAK, EP400, FBN1, PKD1P6, TSPOAP1, COL4A1, RP11-192H23.4, HERC2,
MAPK8IP3, USP36, PPP1R12C, BICRA, LTBP4, CIITA, ZZEF1, CACNA1C, PLIN4, ZCCHC24, COL5A3, ATG16L2, RP11-958N24.1, EVC, SRCAP, ELN, SNRNP70, ARHGAP31, C15orf40, PKD1P1, HDAC4, BOC, RP11-5A19.5, GALNS, TUBGCP6,
PRKCA, MRTFA, ZC3H4, KANK2, PIP5K1C, TRAPPC12, COL7A1, DTX2P1, ACACB, SVIL, SNED1, MAP1A, TNS2, CASKIN2, MLLT6, BBS5, FOXK1, PLXNB1, COL6A2, KLHL29, PLEC, MZF1, SLC22A20P, PRDM11, WNK4,
TRANK1, PRR12, SH2B3, SHANK2, ICOSLG, DMPK, DNHD1, TNXB, DENND2B, RREB1, URB1, FLNC, ZMIZ1, IRS1, AMDHD1, NFATC4, KMT2B, PML, AGAP1, IL10RA, TSNARE1, OSBPL7, CYBC1, ZC3H7B, FMNL3,
SEMA4C, RPTOR, RP11-216M21.1, COL18A1, ZBTB4, SHANK3, DNAH1, RNF213, CICP14, SNX33, THSD4, ITPKB, PER1, COL16A1, SAMD4A, NFASC, ACTN1, TCF7, MNT, CYTH1, BAHCC1, COL1A1, TMEM63A, KLC1, ARAP1,
SLC37A2, SETBP1, SIK3, COL27A1, LCAT, CUEDC1, SLC27A1, PTGIS, COL6A1, SGSM2, MAN2C1, MAU2, RARA, STAT2, OBSL1, CRISPLD2, PIGL, PLEKHO2, EFCAB12, ERC1, EXOC7, MLXIP, IGFBP4, CDHR5, MGRN1,
DCHS1, ITGAX, MAML2, STARD9, JAK3, SLC38A9, GAB2, MYO1F, NR4A1, IQSEC1, LMF1, ACCS, MRC2, NES, NID2, COL4A4, SGSH, NLRC5, TNS3, RBM19, NISCH, SRRM2, PTPRS, ZSWIM8, SMG6,
IL4R, MYH7B, EXD3, TPCN2, PCDHGC5, SYNE1, SPTBN1, LTBP3, SH3PXD2A, SEPTIN9, BCAS3, SH2D3A, CCDC57, KDM4B, FOXP4, NKD1, C2CD3, PPM1F, EMILIN1, HECTD4, MACF1, SMTN, DENND3, CACNA1H, PER2,
FOSL2, ZNF516, ADCY5, METTL21A, SDK2, SORBS1, SNPH, TMEM255B, SFSWAP, TACC2, PIEZO2, WWTR1, MAP3K12, SYNPO, KATNIP, AKAP13, PDLIM7, KIAA1755, FBXL8, PALM, ABR, LA16C-431H6.6, HIVEP3, ADGRA2, ULK1,
PCSK7, PNPLA7, THBS1, CUL9, RAI1, MIDEAS, COL6A3, UNK, IGFBP5, ZBTB47, JUNB, TECPR2, PHLDB3, HMCN2, RNF207, SH3RF3, COL5A1, MYO7B, SOCS3, CGNL1, ZNF7, FLCN, HYDIN2, ST3GAL2, HSPG2,
TTYH3, LDLRAD4, TYK2, BNC2, MS4A4E, GALNT16, SEC14L1, ROBO4, SMG1P4, CUX2, NEIL1, KSR1, TP53BP1, MICALL2, FOS, GIGYF1, POLM, XYLT2, CSDC2, DLGAP4, ZNF324, PCNX1, CIC, PPP1R37, TNC
